MP0005253 abnormal eye physiology
Mus musculus, Enrichr library MGI Mammalian Phenotype Level 3

Set type: genes associated with a phenotype

Genes (327):
Ppt1, Ascl1, Nrl, Rpgr, Scd1, Kmt2e, Lgr4, Eda, sgl, Selp, Cdkn2a, Rlbp1, Ush1c, Hapln2, Gfra2, SERG3, Ccnd1, Hif1a, Rgs9bp, Asic3, Cryaa, Sftpc, Sig, Clcn3, Pou4f2,
Col1a1, Cnga3, Plat, Rd3, Rorb, Reln, Myoc, CPFL2, Csf1, Icam1, Cry1, Maf, Rpe65, Scn8a, Fes, Prph2, Ddit4, Whrn, Lama1, Ldlr, Rxra, Ranbp2, Mc5r, Cebpe, Ctnnb1,
Cep290, Rbl1, Kcna1, Sh3bp2, Cacnb2, Plin2, Nipbl, Psip1, Gnat2, Opn4, Slc4a7, Hoxb2, Foxp3, Ntf3, Atoh7, Cngb1, Tom1l2, Egr1, Fgf10, Opa1, Cabp4, Dag1, Abca4, Nptx1, Nos3,
Dnase2b, Gjc1, Tnfrsf1a, Rp1, Rock1, Pomgnt1, Nfkbiz, Gabrr1, Cdh23, Best1, Crb1, Slc4a3, Cd36, L1cam, Soat1, Slc16a8, Plcb4, Zfp110, Guca1a, Glra1, Ercc8, exf, Prom1, Rela, Cdkn1c,
Adam17, Pank2, CRSL, CPFL7, Pde6c, Ccr7, Prkar1a, Fscn2, Ap3b1, Rb1, Ddb1, Lum, Cat4, Atrx, Tub, Phox2b, Slc7a3, Rpl24, Uchl3, Gnat1, Chrnb2, Sv2b, Atf2, Rom1, Fmod,
Fos, Ext1, Arr3, Cdkn1b, Fasl, Psen1, Bbs2, Gucy2e, Bld, ECCP, Gngt1, Barhl2, SERG4, Dmd, Ndufs4, Pax6, Hexa, Rims2, Sstr1, Crx, Tyr, Aifm1, Acta2, Guca1b, Thbs1,
Dsg3, Crygc, Glra3, Ror2, Cplx4, Rgs7, Dlg1, Syne1, Ostm1, Tulp1, Bmal1, Nyx, Slc1a3, Sparc, Tcra-J, Pdc, CPFL4, Cln5, Gpnmb, Dscam, Unc119, Map1b, Mertk, AEC1, Plg,
Mitf, Fign, Ercc6, Rdh12, Cacna1f, Eomes, Itgb2, Epas1, Slc17a7, Bbs1, Naglu, Srsf1, Egflam, Chrna3, Gja8, Il6st, Bmp4, Adgrv1, Cplx3, Rbp3, Clcn2, Nrtn, Il4, Kcnj10, Thrb,
Aqp4, Bfsp2, Gnptab, C3, Pde6g, Cry2, Rdh5, RD14, Foxe3, Cdhr1, Bbs4, Fzd4, Opn1mw, Grm6, Ahi1, Krd, Ctns, Snai2, Gucy2f, Cldn11, Apoe, Rcvrn, Myo6, Rad23b, Rdh8,
Foxg1, Lrat, Cstb, Nfatc2, Cisd2, E2f1, Cyp7a1, Ppia, Mip, Maged1, Sh3pxd2b, Ush2a, Axl, Sele, Tgfb1, Bmpr1a, Saxo6, Rims1, Ctsd, Isl1, Cntnap1, BIGA1, Ccl21a, Bmpr1b, Rbp1,
Xrcc5, Atf4, Grk1, Xpc, Inhbb, Lepr, Cngb3, Ltbp3, Lbr, Asic2, Best2, Aipl1, Trp73, Vav2, Rpgrip1, Orai1, Gnao1, Ins2, Bhlhe23, Sema4a, Foxc1, Cacna2d4, Zfp36, Rs1, Nr2e1,
Mmp9, Idc, Aire, Sag, Trpm1, Rgs11, Adora2a, Ngfr, Pfdn5, Tgfa, Rho, Lamb2, Vsx1, Socs1, Gja10, Jun, Elovl4, Cln8, Neurod1, Rbp4, Dnajc5, Stim1, Slc6a6, Atp1b2, CPFL6,
Foxn4, Ttpa, Nr2e3, Ntrk2, Rdh11, Grin3a, Cacnb4, Sort1, PCDHG, Pde6a, LACRR1, Dab1, Limk2, Alms1, Iac, Pde6b, Chm, Chd7, DDE, Large1, Apob, Rp1l1, Rgr, lgr, Lpcat1,
Map3k14, Mpp4
